Organism: Homo sapiens
Source: MSigDB 2026.2.Hs, Human Phenotype Ontology

Members (83):
ABCD3, ACTG2, ACVRL1, ADA2, ALMS1, ARHGAP31, ASXL1, BMP6, BTNL2, CALR, CBL, CC2D2A, CLDN1, DCDC2, DGUOK, DLL4, DOCK6, DZIP1L, ELN, ENG, EOGT, F5, F8, FARSB, GBA1,
GBE1, GDF2, GIMAP5, GLIS3, GNB2, GPR35, HFE, HLA-DRB1, IFT56, IL12A, IL12RB1, INPP5E, IRF5, ITCH, JAK2, KIF12, LIPA, MED12, MLXIPL, MMEL1, MPI, MPL, MST1, NAF1, NEUROG3,
NOTCH1, NPHP3, PIGM, PKHD1, POT1, POU2AF1, PRIM1, PSMB9, PTCRA, RBPJ, RNU7-1, RPGRIP1L, RUNX1, SCARB2, SEMA4D, SERPINA1, SHPK, SLC30A10, SMAD4, SOX10, SP110, SPIB, SRSF2, STN1, TCF4,
TET2, TJP2, TMEM67, TNFSF15, TNPO3, TULP3, UBR1, ZFYVE19

Gene list: HP_PORTAL_HYPERTENSION
Portal hypertension. Increased pressure in the portal vein. [https://orcid.org/0000-0002-0736-9199]
Exact source: HP:0001409
